Organism: Homo sapiens
Source: MSigDB 2026.2.Hs, GO molecular function

Members (209):
ACACB, ACAN, ACOX1, ACOX2, ACOX3, ACOXL, ADH5, ADIPOQ, AGRN, AKR1C1, AKR1C2, AKR1C3, AKR1C4, ALB, ALOX5AP, AMBP, APOC1, APP, BCAN, C1QBP, CAD, CASTOR1, CCDC144A, CD22, CD33,
CD44, CEMIP, CPS1, CRABP1, CRABP2, CYP26A1, CYP26B1, CYP26C1, CYP27C1, CYP2W1, CYP4F11, DHFR, DHFRP1, DMBT1, EGLN1, EGLN2, EGLN3, EPDR1, FABP1, FABP12, FABP2, FABP3, FABP4, FABP5, FABP5P3,
FABP6, FABP7, FABP9, FCN1, FFAR4, FOLR1, FOLR2, FOLR3, FTCD, FTCDNL1, FURIN, GCLC, GFRA2, GLRA1, GLRA2, GLRA3, GLRB, GLUD1, GLUD2, GNMT, GOT1, GPR143, GPR31, GRHPR, GRIN1,
GRIN2B, GRIN2D, GRIN3A, GRIN3B, GRM7, GSTA1, GSTM2, GSTP1, HAPLN1, HAPLN2, HAPLN3, HAPLN4, HIF1AN, HLCS, HMMR, HNF4A, HYAL2, ID3, IGF2R, IMPG1, IMPG2, ITIH1, ITIH2, LAYN, LCN12,
LRAT, LYVE1, MAG, MCCC1, MDK, MTHFS, NAPEPLD, NCAN, NDUFAB1, NOD2, NOS1, NOS2, NOS3, NR1H4, NR2F2, NRTN, OGFOD1, OGFOD2, OGFOD3, OXER1, P2RX1, P3H1, P3H2, P3H3, P4HA1,
P4HA2, P4HA3, P4HTM, PC, PCCA, PCK1, PGD, PHYH, PLA2G1B, PLOD1, PLOD2, PLOD3, PMP2, PPARD, PPARG, PPIA, PRR7, PSAP, PTGDS, PYGL, RARA, RARS1, RBP1, RBP2, RBP5,
RBP7, RTN4R, RXRA, RYR2, S100A8, S100A9, SCP2, SELE, SELL, SELP, SERPINA5, SESN1, SESN2, SESN3, SH3GLB1, SHMT1, SIGLEC10, SIGLEC11, SIGLEC12, SIGLEC14, SIGLEC16, SIGLEC5, SIGLEC6, SIGLEC7, SIGLEC8,
SIGLEC9, SLC19A1, SLC1A3, SLC38A9, SLC7A6, SRR, ST8SIA2, ST8SIA3, ST8SIA4, STAB1, STAB2, STARD5, STX3, SUSD5, THNSL2, TM4SF5, TMEM175, TNFAIP6, TNFRSF11B, TULP3, TYMS, UBR1, UBR2, UCP1, UGT1A1,
UGT1A3, UGT1A7, UGT1A8, UGT1A9, UROS, USP17L24, VCAN, VDR, YARS2

Set: GOMF_ORGANIC_ACID_BINDING
organic acid binding
Exact source: GO:0043177
